microRNA set: determination of heart left/right asymmetry (GO:0061371)
Species: Homo sapiens
Database: miEAA, GO Annotations indirect mature

microRNAs (25):
hsa-miR-1262 hsa-miR-16-5p hsa-miR-193b-3p hsa-miR-25-3p hsa-miR-26b-5p hsa-miR-32-5p hsa-miR-363-3p hsa-miR-367-3p hsa-miR-4325 hsa-miR-4701-3p hsa-miR-484 hsa-miR-508-5p hsa-miR-542-3p hsa-miR-615-3p hsa-miR-6512-3p hsa-miR-661 hsa-miR-6720-5p hsa-miR-6736-5p hsa-miR-6742-3p hsa-miR-6776-5p hsa-miR-6849-3p hsa-miR-766-3p hsa-miR-7703 hsa-miR-92a-3p hsa-miR-92b-3p
